Disease: X-linked exudative vitreoretinopathy 2
Species: Mus musculus
Database: Alliance of Genome Resources disease annotations
Description: An exudative vitreoretinopathy that has material basis in mutation in NDP on chromosome Xp11.3.
Identifier: DOID:0111413
Synonyms: EVR2; EVRX; familial exudative vitreoretinopathy, 2; familial exudative vitreoretinopathy, X-linked recessive; FEVRX; FEVR, X-Linked
Parent terms: is a exudative vitreoretinopathy; is a X-linked monogenic disease
Evidence codes: IEA electronic annotation

Associated genes (1):
- Ndp (Norrie disease (pseudoglioma) (human)): implicated via orthology, IEA based on NDP (Hsa)
